# ZNF844 (zinc finger protein 844)

Organism: Homo sapiens
Source: ChEA3 tissue library, endocrine glands
Content: genes co-expressed with the factor in samples of this tissue

Co-expressed genes (300):
THAP12P3, CTD-2561J22.2, AC004980.10, PPM1AP1, CSAG4, HDGFL1, CSAG1, RP11-753G20.2, RP11-1070B7.2, SOCS4, ZNF887P, PAGE2, GPNMB, MAGEA2B, OR2W2P, CTC-429C10.7, MAGEA2, MCM7, VCX3A, OR2W6P, GUCY2F, MAGEA12, RAB8B, MAGEA5P, ODC1,
MAGEC2, ZNF680P1, CFHR3, YWHAG, C2orf66, NCR3LG1, HRK, ZNF433, VGF, MTAPP1, WDR49, ZBTB11, ZNF625-ZNF20, ZNF367, VCX3B, INSYN2A, RP3-406C18.2, RRAGD, MTND5P26, MTND4P32, MIA, TMEM38A, GLULP6, OR2B6, LRRC66,
GPR3, AC073091.2, WNT16, RBL1, HEPACAM2, ADCY10, RP11-1149M3.2, RP11-330M2.4, SLC6A8, RBM24, IFRD1, EZH2, AC009541.1, LAMP2, AL022344.2, CTD-2114J12.1, NEU1, SPATA31F1, TET1P1, TAF9, AMD1, ZNF878, PAGE5, RPS2P1, PNP,
FRAT2, SHOX2, KLHL15, HACD2, OVOL3, PPP1R15A, C9orf153, CTB-16J4.1, RP11-959I15.1, NUP58, OR2B2, GARRE1, RP13-228J13.6, MEX3D, PSEN1, RP11-234B24.5, OR2L1P, CEND1, MAGEA3, RP11-30H9.1, ILRUN, AC004980.7, VDAC1P12, ONECUT2, WDR76,
RALGAPA1P1, ULBP3, RCOR1, ARHGAP5, HIF1A, ZNF35, KRT18P54, CDK2, PLSCR2, PTGS2, YES1, RP4-814D15.1, FBXO33, AKAP17BP, NBPF26, ZNF441, CTD-2540L5.9, RP11-272L13.4, AC079325.5, SUCLA2P2, ZNF473, HELLS, ZFYVE1, PEX13, E2F1,
HES4, LSMEM1, IL23R, IQCB2P, MAGEA1, SSMEM1, SGPP1, BAZ1B, MTPN, ATAD5, RHEB, CDC25A, KCNG2, MKLN1, FERMT2, TUBB2A, GAPVD1, RP13-228J13.8, EIF4A2P2, CD300C, ATP6V1D, AC002075.3, HASPIN, ZNF443, GPR142,
RHOQP1, USP36, BRI3, CTD-2666L21.2, STRIP2, RPL21P121, RP11-1070B7.3, DYRK3, ZNF44, ZNF136, GLA, SEPTIN7P6, CNTNAP4, ATAD2, SLC19A2, SCML1, PRL, HAUS2, ZSCAN22, HMGB1P14, PAQR3, MTATP6P19, NUFIP2, GCNT1P2, ARL5B,
SLC39A14, ZNF394, ADAM20, CTDSPL2, ISL2, TYW1B, RASAL2, SAR1A, MARK2P17, FAM111B, MYH13, CHD1, KLHL26, AKAP9, MEX3B, RLF, RP1-142F18.2, TFRC, DTL, GPC5, FRG2B, WDR47, ZNF730, RP11-1E1.2, SRPK2,
ZNF317, RP11-14I17.1, TNFAIP6, RRN3, TWSG1, TOX4, CLIC2, C4orf46, FOXD1, PVR, CTB-118P15.3, VN1R82P, CYCS, CD70, PRR35, TMEM38B, CEP152, ADM, LINGO3, MCM10, RP4-792G4.3, HOXA11, FANCA, NPAT, CBL,
NUP153, OR52E4, RP11-22N12.2, LIN54, SERPINB2, TLCD3A, RP11-374I15.1, SMURF1, PPM1D, CTB-152G17.5, IFIT2, RPL7AP65, LRIF1, OR52E5, LCORL, KLHL11, HNRNPCP7, LRRC3B, CABLES2, CTD-2410N18.5, CTD-2525I3.8, MTCYBP32, SDCBP, PVRIG2P, KRTAP19-1,
HBP1, ZNF324, FANCB, COX6A1P2, ELL, AC009022.1, MDFIC, OR9A1P, RP11-507K12.1, ZNF410, BAG4, XRCC3, MIPEPP1, CTBP2P8, RP3-407E4.4, CTD-2619J13.1, MAP7D2, XRCC2, ZNF14, ZNF442, MTCO3P19, CDC42, RP11-235P11.1, CYP7A1, SLC7A5P2,
CACTIN, RP5-966M1.4, RP11-385M4.3, BRAF, MARK2P8, HIGD2B, CDKN2AIP, TGM6, ZNF789, RP11-1012A1.7, AC018463.4, CATSPERD, ADAM21, CTBP2P2, TRIM9, RP11-109N23.5, EAF1, GNRH1, POLR3D, CXADR, ADCY8, ZNF695, RP11-259G18.2, ERF, CGA
